Organism: Homo sapiens
Source: DGIdb

Targets (9):
- WRN (WRN RecQ like helicase): DTC
- POLK (DNA polymerase kappa): DTC
- SUMO1 (small ubiquitin like modifier 1): DTC
- POLI (DNA polymerase iota): DTC
- RAD52 (RAD52 DNA repair protein): DTC
- FEN1 (flap structure-specific endonuclease 1): DTC
- POLH (DNA polymerase eta): DTC
- NFE2L2 (NFE2 like bZIP transcription factor 2): DTC
- RACGAP1 (Rac GTPase activating protein 1): DTC

Compound: NSC-155693
